GO term: nonhomologous end joining complex
Species: Gallus gallus
Database: Gene Ontology annotations
Description: A protein complex that plays a role in DNA double-strand break repair via nonhomologous end joining. Such complexes typically contain a specialized DNA ligase (e.g. Lig4 in eukaryotes) and one or more proteins that bind to DNA ends.
Identifier: GO:0070419
Synonyms: NHEJ complex; non-homologous end joining complex
Parent terms: is a intracellular protein-containing complex; is a DNA repair complex
Child terms with annotated genes: DNA-dependent protein kinase-DNA ligase 4 complex (5); DNA ligase IV complex (3)
Aspect: cellular component
Evidence codes: IBA biological aspect of ancestor; IEA electronic annotation; ISS sequence or structural similarity

Genes annotated directly (8):
- PAXX (PAXX non-homologous end joining factor): part of, IBA
- DCLRE1C (DNA cross-link repair 1C): part of, IBA; IEA; ISS
- NHEJ1 (non-homologous end joining factor 1): part of, IEA
- LIG4 (DNA ligase 4): part of, IEA; ISS
- XRCC5 (X-ray repair cross complementing 5): part of, IEA
- XRCC6 (X-ray repair cross complementing 6): part of, ISS
- PRKDC (protein kinase, DNA-activated, catalytic polypeptide): part of, IEA; ISS
- XRCC4 (X-ray repair cross complementing 4): part of, IEA
